microRNA set: Hepatitis
Species: Homo sapiens
Database: miEAA, miRWalk Diseases mature

microRNAs (16):
- hsa-miR-101-3p
- hsa-miR-122-5p
- hsa-miR-125a-5p
- hsa-miR-130a-3p
- hsa-miR-143-3p
- hsa-miR-152-3p
- hsa-miR-18a-5p
- hsa-miR-193b-3p
- hsa-miR-195-5p
- hsa-miR-196a-5p
- hsa-miR-199a-3p
- hsa-miR-199a-5p
- hsa-miR-200a-3p
- hsa-miR-223-3p
- hsa-miR-224-5p
- hsa-miR-657
